drug resistant WBPhenotype:0000011
Caenorhabditis elegans, WormEnrichr library RNAi Phenotypes WormBase 2018

Set type: genes associated with a phenotype

Genes (9):
- cyp-35A1 (CYtochrome P450 family)
- cyp-35A3 (CYtochrome P450 family)
- cyp-35A4 (CYtochrome P450 family)
- cyp-35A5 (CYtochrome P450 family)
- cyp-35C1 (CYtochrome P450 family)
- phb-2 (Mitochondrial prohibitin complex protein 2)
- spg-7 (AFG3-like protein spg-7)
- Y47G6A.14 (RING-type domain-containing protein)
- Y47G6A.15 (DUF148 domain-containing protein)
